MP_ABNORMAL_KIDNEY_CORTEX_ARTERY_MORPHOLOGY
Mus musculus, MSigDB 2026.2.Mm, Mammalian Phenotype Ontology

any structural anomaly of the network of tubes that supplies blood to the renal cortex

Exact source: MP:0011314

Members (7):
- Ren1 (renin 1 structural)
- Mir204 (microRNA 204)
- Vegfa (vascular endothelial growth factor A)
- Enpp1 (ectonucleotide pyrophosphatase/phosphodiesterase 1)
- Agtr1a (angiotensin II receptor, type 1a)
- Wt1 (WT1 transcription factor)
- Agt (angiotensinogen)
